Curated Gene Ontology annotations of one organism
Evidence codes: IDA direct assay; IEP expression pattern

geranylgeranyl diphosphate biosynthetic process (biological process, GO:0033386)
- GFDPS (Geranylfarnesyl diphosphate synthase, chloroplastic): NOT involved in, IDA PMID:26941091

response to herbivore (biological process, GO:0080027)
- GFDPS: involved in, IDA PMID:26941091

response to insect (biological process, GO:0009625)
- GFDPS: involved in, IDA PMID:26941091

response to jasmonic acid (biological process, GO:0009753)
- GFDPS: involved in, IEP PMID:26941091

response to salicylic acid (biological process, GO:0009751)
- GFDPS: involved in, IEP PMID:26941091

terpenoid biosynthetic process (biological process, GO:0016114)
- GFDPS: involved in, IDA PMID:26941091

chloroplast (cellular component, GO:0009507)
- GFDPS: located in, IDA PMID:26941091

geranylfarnesyl diphosphate synthase activity (molecular function, GO:0044687)
- GFDPS: enables, IDA PMID:26941091

transferase activity (molecular function, GO:0016740)
- GFDPS: enables, IDA PMID:26941091

Organism: Leucosceptrum canum
